poor metabolism of thiopurines
Mus musculus, Rat Genome Database disease ontology annotations

An inherited metabolic disease that is characterized by significantly reduced activity of an enzyme that helps the body process drugs called thiopurines.

Identifier: DOID:0080172
Synonyms: 6 alpha mercaptopurine sensitivity; thiopurine methyltransferase deficiency; thiopurine S-methyltransferase deficiency; TPMTD; TPMT deficiency
Parent terms: is a autosomal recessive disease; is a drug allergy; is a purine-pyrimidine metabolic disorder; is a inherited metabolic disorder
Child terms with annotated genes: poor metabolism of thiopurines 2 (1); poor metabolism of thiopurines 1 (1)
Evidence codes: IAGP association of genotype and phenotype; ISO sequence orthology

Genes annotated directly (1):
- Tpmt (thiopurine methyltransferase): IAGP from MouseDO; ISO from CTD

Further genes annotated to more specific terms (1):
Nudt15
